Gene set: RA biosynthesis pathway
Species: Homo sapiens
Database: Harmonizome dataset Reactome Pathways 2014
Link: http://www.reactome.org/PathwayBrowser/#/R-HSA-5365859
Set type: pathway

Genes (21):
- ADH1A (alcohol dehydrogenase 1A (class I), alpha polypeptide)
- ADH1C (alcohol dehydrogenase 1C (class I), gamma polypeptide)
- ADH4 (alcohol dehydrogenase 4 (class II), pi polypeptide)
- AKR1C3 (aldo-keto reductase family 1 member C3)
- ALDH1A1 (aldehyde dehydrogenase 1 family member A1)
- ALDH1A2 (aldehyde dehydrogenase 1 family member A2)
- ALDH1A3 (aldehyde dehydrogenase 1 family member A3)
- CRABP1 (cellular retinoic acid binding protein 1)
- CYP26A1 (cytochrome P450 family 26 subfamily A member 1)
- CYP26B1 (cytochrome P450 family 26 subfamily B member 1)
- CYP26C1 (cytochrome P450 family 26 subfamily C member 1)
- DHRS3 (dehydrogenase/reductase 3)
- DHRS4 (dehydrogenase/reductase 4)
- DHRS9 (dehydrogenase/reductase 9)
- RDH10 (retinol dehydrogenase 10)
- RDH11 (retinol dehydrogenase 11)
- RDH13 (retinol dehydrogenase 13)
- RDH14 (retinol dehydrogenase 14)
- RDH16 (retinol dehydrogenase 16)
- RDH5 (retinol dehydrogenase 5)
- SDR16C5 (short chain dehydrogenase/reductase family 16C member 5)
